plasma membrane (part 1 of 2)
Sus scrofa, Gene Ontology annotations

The membrane surrounding a cell that separates the cell from its external environment. It consists of a phospholipid bilayer and associated proteins.

Identifier: GO:0005886
Synonyms: cell membrane; cellular membrane; cytoplasmic membrane; plasmalemma
Parent terms: is a membrane; part of cell periphery
Child terms with annotated genes: cornified envelope (33); immunological synapse (32); phagocytic cup (21); external side of plasma membrane (283); cytoplasmic side of plasma membrane (118); lateral plasma membrane (45); extrinsic component of plasma membrane (77); leading edge membrane (117); cell trailing edge membrane (2); growth cone membrane (5); sarcolemma (85); cell body membrane (12); tetraspanin-enriched microdomain (7); sperm plasma membrane (20); plasma membrane region (945); plasma membrane protein complex (507); apical plasma membrane urothelial plaque (3)
Aspect: cellular component
Further genes annotated only to more specific terms: 506
Evidence codes: EXP inferred from experiment; IBA biological aspect of ancestor; IDA direct assay; IEA electronic annotation; IMP mutant phenotype; ISS sequence or structural similarity; NAS non-traceable author statement; TAS traceable author statement

Genes annotated directly (60):
- CD47 (CD47 molecule): is active in, IBA | located in, EXP PMID:12153520; IEA
- TGM2 (transglutaminase 2): located in, IEA | part of, IEA
- SLC52A2 (solute carrier family 52 member 2): is active in, IBA; IEA | located in, IEA; ISS
- PTH1R (parathyroid hormone 1 receptor): located in, EXP PMID:8688470; ISS; IEA
- TRPV4 (transient receptor potential cation channel subfamily V member 4): located in, IDA (part of chondrocyte) PMID:19790068; IDA (part of chondrocyte) PMID:24474754
- ARF6 (ADP ribosylation factor 6): is active in, ISS; IBA | located in, ISS; IEA
- ATP4A (ATPase H+/K+ transporting subunit alpha): is active in, IBA | located in, EXP PMID:21224846; IEA
- CD59 (CD59 molecule): is active in, ISS; IBA | located in, ISS; IEA
- RAPGEF3 (Rap guanine nucleotide exchange factor 3): colocalizes with, IEA | is active in, IBA
- CD70 (CD70 molecule): is active in, IBA; ISS | located in, IEA; ISS
- RAMP2 (receptor activity modifying protein 2): colocalizes with, IEA | located in, IEA
- GPR3 (G protein-coupled receptor 3): is active in, IBA | located in, IDA (part of oocyte) PMID:22685609; IEA
- IGF1 (insulin like growth factor 1): located in, IDA PMID:25543525
- GNAQ (G protein subunit alpha q): is active in, IEA | located in, ISS; IEA
- CALCR (calcitonin receptor): located in, NAS PMID:7961748; ISS; IEA
- ITGB2 (integrin subunit beta 2): is active in, IEA | located in, IEA; ISS
- HTR4 (5-hydroxytryptamine receptor 4): located in, IEA; ISS | is active in, ISS
- GRIK5 (glutamate ionotropic receptor kainate type subunit 5): colocalizes with, IEA | is active in, IBA
- APC (APC regulator of WNT signaling pathway): colocalizes with, IEA | located in, IEA
- EPOR (erythropoietin receptor): is active in, IEA | located in, ISS; IEA
- SLC28A1 (solute carrier family 28 member 1): is active in, IBA | located in, IDA PMID:9858747; IEA
- GJB1 (gap junction protein beta 1): located in, IDA (part of epithelial cell of thyroid gland) PMID:7593302; IEA
- LCK (LCK proto-oncogene, Src family tyrosine kinase): colocalizes with, IEA | is active in, IBA | located in, IEA
- KIF14 (kinesin family member 14): colocalizes with, IEA | is active in, IBA
- KRT19 (keratin 19): part of, IEA
- CD44 (CD44 molecule): is active in, IBA | located in, IDA (part of granulation tissue; part of macrophage) PMID:22470101; IEA
- SCARB1 (scavenger receptor class B member 1): located in, IDA (part of brain endothelium) PMID:11208913; IEA; ISS
- BCAR1 (BCAR1 scaffold protein, Cas family member): colocalizes with, IBA
- EMP2 (epithelial membrane protein 2): colocalizes with, IEA | is active in, IBA | located in, IEA
- NEDD9 (neural precursor cell expressed, developmentally down-regulated 9): colocalizes with, IBA
- AOC1 (amine oxidase copper containing 1): located in, IDA (part of kidney cell) PMID:8144586; ISS; IEA
- SMPD2 (sphingomyelin phosphodiesterase 2): part of, IEA
- ADAM17 (ADAM metallopeptidase domain 17): is active in, IBA; IEA | located in, IEA; ISS
- NECTIN1 (nectin cell adhesion molecule 1): located in, IEA; ISS | is active in, ISS; IBA
- GNA11 (G protein subunit alpha 11): is active in, IEA | located in, IEA; ISS
- SIGLEC1 (sialic acid binding Ig like lectin 1): is active in, IBA; IEA | located in, IDA (part of alveolar macrophage) PMID:12857889; IDA (part of alveolar macrophage) PMID:21359217; EXP PMID:32093750; IEA
- AKAP5 (A-kinase anchoring protein 5): located in, IMP (part of primary oocyte) PMID:24501172; IEA
- CALCRL (calcitonin receptor like receptor): is active in, IBA | located in, EXP PMID:11714898; IEA
- ADRA2A (adrenoceptor alpha 2A): is active in, IBA | located in, IDA PMID:2174879; ISS; IEA
- GNAS (GNAS complex locus): is active in, IEA | located in, IEA; ISS
- IYD (iodotyrosine deiodinase): is active in, IBA | located in, IDA PMID:15289438; IEA
- RAMP3 (receptor activity modifying protein 3): colocalizes with, IEA | located in, IEA; ISS
- ATP4B (ATPase H+/K+ transporting subunit beta): located in, EXP PMID:21224846; IEA
- DPEP1 (dipeptidase 1): is active in, IBA | located in, IDA (part of metanephric proximal tubule) PMID:11139399; IDA PMID:11988094; IDA (part of epithelial cell of proximal tubule) PMID:17615681; EXP PMID:8045301; 2 more
- KCNN3 (potassium calcium-activated channel subfamily N member 3): is active in, IBA | located in, EXP PMID:11877319; IEA
- PLPP1 (phospholipid phosphatase 1): is active in, IBA | located in, IDA PMID:8702556; IEA
- PIK3R5 (phosphoinositide-3-kinase regulatory subunit 5): located in, EXP PMID:12507995; EXP PMID:15611065; IEA
- CASS4 (Cas scaffold protein family member 4): colocalizes with, IBA
- CAV1 (caveolin 1): located in, IDA (part of brain endothelium) PMID:15140193; IEA; ISS
- ZAN (zonadhesin): located in, IDA PMID:7592795; IEA
- SELE (selectin E): located in, EXP PMID:7526854; IEA
- SOD1 (superoxide dismutase 1): colocalizes with, IEA; ISS
- HTR1B (5-hydroxytryptamine receptor 1B): is active in, IBA; IEA | located in, IEA; ISS
- ANXA1 (annexin A1): is active in, IBA | located in, EXP PMID:15581623; EXP PMID:3020049; IEA; ISS | part of, IEA
- ANPEP (alanyl aminopeptidase, membrane): located in, EXP PMID:7913510; IEA; ISS | is active in, IBA
- NTRK3 (neurotrophic receptor tyrosine kinase 3): is active in, IBA | located in, TAS; IEA
- RXFP2 (relaxin family peptide receptor 2): is active in, IBA | located in, IEA | part of, IDA PMID:21251292
- AVPR2 (vasopressin receptor 2): is active in, IBA | located in, EXP PMID:8393786; IEA
- SSTR2 (somatostatin receptor 2): located in, IDA PMID:24368669; IEA
- MC2R (melanocortin 2 receptor): is active in, IBA; IEA | located in, ISS; IEA

Genes annotated directly: located in, IEA (1408):
MFAP3, RAB9A, A0A5G2QV97, CD93, RHCE, GJA5, ARHGEF11, PIGN, PDPK1, CATIP, PLCE1, AKAP12, A0A287AU93, CD82, LRP5, CPD, CLIC3, A0A8W4FLJ3, SCN5A, ADI1, ADA, CDH12, HSPB1, A0A8W4FGI1, LOC100623819,
PPP2R5A, PTOV1, EDA, STK10, DPP4, SLC44A5, ARHGAP35, VPS36, TMEM151A, FCRL4, CDH20, NTNG2, OR6N2, MAPK8IP1, EVI2A, CASK, RAB4B, GJA9, A0A287A3T6, TNF, SLC9B2, BCAP31, OR9A1P, KCNIP4, WDPCP,
RGS6, UPK2, DAPK1, SOCS7, KCNIP3, ERRFI1, NLN, TECTB, ADAM11, A0A286ZU07, TM2D3, DNAJC5, LOC110258323, GPR45, CD274, CXCR3, CD72, KCND2, ABCA7, GLO1, RASA1, CACNG6, MAGI1, GNG7, F2RL2,
ORAI3, DUOXA1, NMT2, KRT1, ITGAM, CDH16, TAS1R1, RHBDL2, ITGA1, KL, SLCO2A1, TNFRSF13B, UNC5A, DLG5, GAB2, A0A5G2QVQ2, CLRN1, GJC3, OR11H7, PROM2, GJB7, NISCH, CACNG4, SLC36A2, XRN1,
ACSBG1, HRH1, HHLA2, SCEL, LIN7C, XK, LRRC70, LOC100737265, FRAS1, IFIT5, RAB10, LOC102165807, INSR, SULF1, ITGB4, DNER, OR10J4, TMEM126A, PLEKHH2, GABRG2, IGDCC4, LYPD6B, ITGB5, IGSF11, LOC100155213,
BST1, PTPRT, PTPRZ1, TRADD, TMEM47, F1S987, YWHAH, LOC110258933, AHNAK, LOC100511343, TMEM127, ATP7A, ALOX15B, TIGD7, KLK7, CLN3, GSDMA, CPM, GRK2, C2orf88, CDH7, HYAL2, PDYN, KCNC3, CD24,
F1S6S4, GTSE1, A0A8W4FCP4, CLMP, SH3BGRL, PLA2G4E, A0A287ARF7, NDRG1, FCRL5, AIFM2, CCR1, PTPRG, ABCA4, NF1, PKHD1, CCR8, MFAP3L, TRAV4, TBC1D10A, ZDHHC2, WWP1, PDCD1LG2, SLC12A5, COG3, NOTCH3,
CLIP3, ITGA8, LOC100153240, KCNAB1, FCGR2B, TAS2R16, SERINC5, CXCR5, BAG4, AKTIP, LOC100153163, ESYT3, ATP6V1G3, CACNG5, A0A287ASC4, CD8B, EMCN, LAPTM5, KCNIP2, CD55, MYH9, DLG1, VSTM4, MAP3K12, LRATD2,
FGD1, MTMR1, NIBAN2, TFR2, TNFRSF18, LOC100515554, ZNRF2, C8A, ABCA1, MISP, LOC106504546, DDR1, DCUN1D3, CACNA1S, VIL1, GNG4, CCDC70, ALKAL2, KCNQ5, ZDHHC21, ARRB2, MARCHF7, SYNJ2, CSNK1D, RAB3C,
ESYT2, NCS1, ITGB7, LOC100738322, ABHD6, RACGAP1, MIEN1, LOC100519710, NTN4, KCNMB4, LOC100152003, CYTH1, PPP1R16A, FXYD5, A0A8W4F8D4, LOC100154852, A0A5G2QW27, CDK5R1, SDC2, ARHGEF15, L1CAM, A0A8W4FGB8, I3L9Z9, ARHGAP19, NOSTRIN,
CSK, FCER1G, A0A075B7I6, KANSL2, NAPG, GPC1, LIPH, PIGU, P2RY6, C1QTNF1, CDC42BPB, IGSF5, ARMH1, VSIG1, S100A4, SLCO2B1, A0A5G2QKP2, EEF1A1, OCLN, KCNMB2, CXADR, S100A2, SPHK1, DGKQ, SMPDL3B,
CASKIN2, PRKCG, SCN9A, PGAP6, TULP3, IGSF9, JMJD6, BFSP1, LOC110255232, IDE, LAT2, ANKIB1, PLCG2, CCDC93, PRKCQ, RGS13, A0A5G2QL02, MAP3K7, CHMP5, CAMK1G, PPP1R16B, LRTM2, FCER1A, RAF1, GNA14,
LOC100521229, CAP1, A0A8W4FDG3, GJA4, ASTL, GJA3, RAB28, RIT1, FASLG, TMIGD1, CD3G, CNGA1, GLDN, LIFR, ALDH7A1, CDH6, A0A287BMT4, ACKR2, FZD10, CDH22, FRS2, NLRP6, LIMS1, TMEM98, ATP6V1G1,
CADM1, LOC100156995, NHERF2, PTPRU, VPS37B, PARD6B, CHMP6, CIB1, NOXO1, GPSM3, GAPVD1, CDH1, ZDHHC20, CEND1, INPP5A, PLAA, ARHGAP22, CALY, FCRL6, CDH3, LTBR, TMEM120A, LY49, ESYT1, HAVCR1,
PRKCA, PSENEN, A0A286ZMU4, CDH15, HSD17B8, FMN2, ADAM12, ISLR2, TM4SF20, KARS1, ADGRD1, LOC100511466, A0A5G2QVF6, A0A287BRX3, PRKCE, RAB11FIP2, ITGA5, GNG10, DSG2, XKR5, A0A286ZWZ6, SGCA, LOC100152824, LTAP1, ARSA,
PJA2, YRDC, TMEM117, STAB2, SPPL3, MEP1A, PARD6A, GRK5, KCNA6, PCDH15, SLCO5A1, PPIL2, TRAF4, A0A286ZIM1, ATP6V1C1, USP12, DCHS1, PKHD1L1, KCNG4, F1RNA1, KCNS3, RASD2, TRAIP, LY6K, C13H3orf52,
OR11H6, GPI, LYPD1, KIAA0319L, CDH9, KLC2, MARCHF2, A0A8W4FLJ2, FRS3, FERMT2, A0A287BLH9, PLEKHA1, LOC100153366, LOC110258054, DKK1, CDK5R2, PCDHGA4, RAB19, KCNK2, LOC100151870, GNB2, A0A287APG4, GSDMD, SLCO6A1, CD3D,
A0A286ZLN6, ABHD17B, MDGA2, BTC, RIGI, TMEM8B, PRAME, PLEKHM3, CNTN2, F1S9H7, KCNE5, AP2M1, CLIC5, SLC44A3, LY9, FNBP1L, LOC106504483, CD52, RP2, CACNA1F, TMEM97, PICALM, MBLAC2, IQGAP1, CD80,
RAB25, DHH, LOC100125542, CEMIP2, MUC13, SGCZ, RGS8, ENTREP1, SDE2, LOC100522404, LOC110258722, FBXL2, ERMAP, GPHN, GNG2, PNKD, BFSP2, RS1, TSPAN13, OR11H4, PTK2, SLC14A1, A0A286ZPC5, ASPH, SMPD3,
RAPGEF2, ADD3, ASAH2, VEZT, KCNA1, RFTN1, USP6NL, PTPN3, RFTN2, CHMP1A, PARD6G, TMEM132A, KCND3, CATSPER2, KCNC2, LRRC8C, UBE2D3, CFLAR, SLC23A1, GPSM2, IL6ST, GNG3, MCC, KCNF1, CACNA1D,
PACC1, SCN1B, CAPRIN2, GJB3, INPPL1, COL6A2, SLC39A9, CCDC88A, APH1A, A0A287BC42, DVL2, DIRAS3, MMP17, RFFL, MEP1B, RAB39A, BAIAP2, FNTA, PHKA2, S100A5, NSMF, LOC100627648, LTA, A0A5G2RCY7, CD1E,
TJP2, RUSC2, FGD5, CNTFR, LOC100522401, CD4, A0A287AE51, SYMPK, MELK, SCN4A, A0A8W4FJ98, TBC1D30, CRK, ABCB6, PIK3AP1, ANO6, SLC9A7, A0A8W4FMG3, A0A287AP28, RHOC, IL23R, GJB5, PROM1, LOC100525318, ARPC2,
PHLDB2, LIMS2, CD1B, A0A8W4FLP8, FXYD3, SLC4A2, A0A5G2R3C8, PRKCH, PLPP5, PHKB, KCNE2, SRGAP2, SLC33A2, EVC2, A0A8W4FKS3, S100A12, NOXA1, KCNV2, PDE4A, LPAR5, ITGA3, GJB6, TGM1, GOT2, DDN,
SEMA6D, MYOF, I3L6U3, RASAL3, MYMK, LOC100515345, OR10AA1E, MMP2, NPTN, GPR26, CTNNA2, VSTM5, A0A287BDV3, SMURF1, ENO3, LOC100524875, ANK2, MAGED1, ANKRA2, VPS28, KCNAB2, PTN, SLC2A13, CTNNA1, ADGRB2,
ROCK1, BRCA1, DSG4, RIPK1, MYO10, A0A287AKW2, SORL1, SLC17A6, PRR7, PIK3IP1, MARK1, JAG2, MRAP2, RHPN2, HMGCS1, SRI, ARF5, LOC110259718, SLC17A3, ATG3, FGF10, KCNQ2, C1orf116, CLDND1, A0A8W4FI97,
ADAM22, CLNS1A, GABRD, SLC68A1, RAB15, A0A287AYC4, COL17A1, INPP4A, F1S7F8, A0A8W4FNE8, RASD1, A0A287BHK5, IL12RB2, NKTR, MAPT, I3LV60, VWF, A0A5G2R3Y0, FER1L5, APPL2, PRKCD, A0A287ACS9, CAP2, ABHD2, STOML1,
RALBP1, GABBR1, A0A8W4FHY5, LOC100624006, NUMB, SLCO4A1, HSPA5, MARK2, A0A287A7S8, LOC100155752, NCEH1, GPR132, FLRT1, ZNF804A, ITGB1BP1, DSC3, ABCG4, SMIM43, NEU1, A0A287B1P1, SEPTIN5, GPR156, KCNIP1, ANK3, FER1L6,
SLC7A11, KCNS2, PRKAR2B, AMER3, NHSL3, DST, STX3, SLC17A8, RAB35, OR6K6, SORCS3, LOC102164641, LOC100624085, CD22, NKD2, MAP1B, NID2, KLHL17, INSC, TM4SF5, PDZK1, RYR1, A0A5G2QQF7, SPRN, CDH17,
GPR139, MSLN, RELT, ASGR2, PTPRE, SORCS2, SLC6A9, CYTH2, SLC8A3, DOC2B, S100A6, LOC100627086, CD74, HS3ST3B1, TRPV2, SLCO1B2, HCN1, LYSMD3, A0A286ZUL8, ASH2L, FREM2, SH3TC2, ASIC1, DCST1, SVIL,
LMAN2, A0A287B5X4, KCNAB3, TRIP10, ANO1, PLCG1, C9, RGMA, A0A4X1V2B8, STX18, OR12D3, ENOX1, LRRC55, ITPR2, A0A287BTB6, IL21, ILK, PON2, LOC102158693, PPP2CA, RHBDF2, CPLX3, A0A287ALJ6, CCR6, HDAC11,
KCNG3, ADGRL4, CHMP2A, CCR4, BOC, LOC100623905, ICOSLG, KLB, VEPH1, DBNL, PSEN2, SELL, PDAP1, LRP2, MMGT1, TNFSF12, A0A287BH28, CNNM1, CDHR2, A0A286ZM74, RGS7, SLC2A12, CDK14, LOC100523805, A0A5G2R5T8,
BSND, CACNA1A, ADGRG1, SORT1, A0A5G2Q7Q6, CXCR6, SCN3A, ENOX2, A0A286ZZH3, LMBRD1, PHB1, KCNC1, PPP5C, IL13, GJB4, CCR5, EPGN, HCN2, P4HB, TNFSF11, STAB1, FZD9, OLF42-2, ADCY2, ITGA2,
NEU4, DAGLA, FAM174B, SYNE2, TNFRSF11A, IL21R, MADD, EPB41L5, BMPR1B, SLAMF6, LOC100736692, CACNA1G, SYNDIG1, IL31RA, ACKR3, TGFA, LOC100623415, I3LBK0, YOD1, CDH24, LRRC38, SYN2, THY1, A0A287AWQ8, AAMP,
CHP1, CUL3, OPN4, CEMIP, OMG, A0A287ANU5, CLEC12B, SLCO4C1, SGCG, NOTCH4, CACNA1C, CD84, TNFSF18, RARA, SULF2, ARRDC1, SLC40A1, VTCN1, LOC110260313, STK17B, HEPACAM, CADM3, TECTA, PCSK9, ITGA4,
GOPC, S100Z, PRKAR2A, LOC110258123, KANK1, GNG8, A0A286ZKR7, SCARF1, GRIN1, ABCA9, CDH19, GJD2, SLC34A1, MDGA1, A0A287BRB3, RTN4RL2, CSF3R, CARMIL2, ABCA6, SLC6A13, ARHGAP45, IL13RA1, RCCD1, LY6D, GNG11,
MACF1, GPR63, NUMA1, A0A287BHZ4, NRG4, GPR142, S100A9, SNCA, MAGT1, RTN4RL1, F1SNX3, CAPN2, NKD1, JAG1, A0A287AE00, GJA8, NOD2, ZDHHC22, A0A287BNX9, PARVG, GNG14, FLRT2, LOC100520308, FAIM2, ANTXR2,
GABBR2, ENG, EPM2A, PSTPIP1, RELL2, NLGN1, CACNG3, MAP2K1, OR4E1, MARVELD2, FZD5, PTCRA, A0A8W4F6X6, CAV2, RC3H1, TEX101, NAP1L2, A0A5G2QIP1, ADAM23, VPS4A, A0A8W4F6L3, CAVIN1, GSDMB, SLC6A17, AQP10,
YKT6, MXRA8, NEU3, TOMT, C2CD2L, ABCA5, CABP7, CUL1, ABCB11, PRTN3, TERT, LRFN3, IGSF8, PRX, KLRK1, PLGRKT, FCGRT, PRKD3, MOSMO, SGCD, PRTG, ENPP4, RNF167, ARHGAP25, LOC102165484,
PDCD10, LAX1, F1S7F5, LRRC26, CD109, PTPN4, LOC100157547, CDON, A0A286ZZ35, GPR65, SCN1A, SPG11, LRRC8E, LANCL1, CACHD1, A0A287AWH9, CDH11, PLXDC1, LOC100158192, NTNG1, KCNG2, LOC110258725, SEMA6C, SLC12A1, SLC17A7,
LAPTM4B, SEZ6L2, BCAM, TSPO2, OR4E2, LOC100511653, OR9A2, SHC1, GYPC, NCAM2, ABCB5, CCDC124, CD27, CRHR2, SCN8A, CCR9, CD40, ART3, A0A8W4FDY7, ARHGEF26, CTNNB1, SCRIB, STX19, LPCAT2, LOC100153494,
GPC2, NOTCH2, RAB4A, A0A287AB48, S100A1, ADGRA2, GJC2, ARHGAP5, LOC100621431, I3LUB6, LOC102166266, GPRC6A, ADGRL3, TMEM74, DUOXA2, TMEM147, TMEM182, DCT, GPSM1, A0A287AUR4, GNAI1, EMB, MLKL, NRSN2, SLC12A9,
A0A286ZJZ7, GNA15, IGF1R, SMAGP, FURIN, NMUR1, TAX1BP3, SLCO1C1, CACNG2, ITPRIP, LRCH4, NPR3, I3LCL5, ZMYND19, OCRL, SLC23A2, LOC110260307, ITGB3, SDK1, STOML2, ADGRF5, DMD, DDX3X, LOC100158069, CACNA1H,
PNPLA2, GSDME, A0A8W4FP12, PSMC5, CDH4, EXOC6B, GGT5, ATP6V0A4, SWAP70, CDH18, ORAI2, SLC17A5, SLC61A1, HEG1, DYSF, SGCE, RASL10A, NAALAD2, CCDC8, GPC4, OR10R2, A0A287BAB3, NRG3, KCNV1, PLCB4,
PTPRA, TICAM2, SNAP91, CCDC25, DAB2, APOLD1, SSH1, CLIC4, CAVIN2, SYVN1, GRAMD1A, STAMBP, GNGT1, PTPRD, SPIRE1, TAOK3, RAB9B, SHANK1, HFE, LRP6, CDH13, MVB12B, HCN4, PTPN13, EIF4A1,
KIRREL1, SELP, CLIC6, KCNT1, TRAF6, RIMBP2, PLA2G6, USP8, GPR85, MESD, CACNG7, KCNMB3, NKAIN4, SNTB2, S100A8, A0A5G2R1G2, OR13G1, OLFM4, ARHGAP10, GPRC5C, EREG, JPH2, XPNPEP2, AMIGO1, CTSL,
GPC6, TULP1, MAGI2, OBSL1, GFRA1, DAB2IP, CDH10, STAP2, CDH23, LOC100524156, PAIP1, SCN3B, UBQLN1, PHKA1, EXOC6, PPP1R9B, KCNS1, ANO9, ITGAV, IL2RB, MTM1, SSPN, A0A287APR2, LTB, LRFN2,
NRG1, ARAP3, LOC100157808, ADAM8, ABRA, PRKAR1B, DSG3, AMN, POLE, ATP1B2, ELAPOR2, SPINT2, APC2, MYLK, PTPRC, DIAPH3, PDE9A, ZDHHC19, K7GPC3, RRP12, MAGI3, PODXL2, PAK4, PDPN, NHERF4,
CCR2, F1S6U2, EWSR1, OR6K3, PTPRM, SPIRE2, CD2AP, KCNG1, TPST1, PCDH19, LAMP3, SLC51B, SLC45A4, ATP11C, MFRP, ROBO1, HSPD1, GDF5, PTPRJ, FLRT3, ADGRV1, SGIP1, RGS7BP, LYPLA1, LPXN,
OR1K1, PERP, IHH, DMPK, KCNA3, DDX41, TTC17, DAGLB, JADE1, ARHGEF5, CD177, KCNA4, NCF1, NRG2, LOC110258710, HCN3, SLC47A2, A0ACM8RBK2, ENO2, AP2S1, LOC100124654, NEDD4, SGCB, NBEA, RAB5C,
TBC1D10B, SLCO3A1, TLCD3A, EVC, RCC2, SMPD1, CSF1, KCNQ3, SLC2A8, DNAJC1, SCAMP5, RGS1, GJA10, ING2, SLC6A18, DSC2, DOCK8, A0A287AA42, ATRN, FNBP1, ATP23, LOC110255211, PSEN1, AQP7, KCNU1,
A0A287AP95, ABCA8, CLIC2, CD8A, KRT5, DVL1, SNF8, CFAP410, A0A286ZVF0, A0A8W4FQM0, TMCO5A, GAP43, LRRC52, CD99L2, SLC9B1, AQP9, CPO, PARD3, CD226, GPAM, GJB2, CACNG8, LEPR, CRYAB, ACVR1B,
TMEM106B, UBL3, MOSPD2, MIB2, AMIGO2, F11R, PTPRF, OSBPL6, AGER, FASN, NMT1, F1STC3, CSMD3, DSC1, DYNC2H1, TMEM150A, DRC4, XKRX, A0A287BQ31, GAPDH, VXN, BMPR2, SNX11, CNTN3, VNN1,
LOC100625789, GFRAL, CD2, LRRK1, ACTL6A, EPHA3, LOC100524879, GJD4, A0A287BDS5, UBE2C, YAP1, CDH2, A0A8W4FGK7, NCR3, CYLD, SHH, CATSPER1, A0A287A5M4, LIPI, DNAJB4, TXNDC11, A0A8W4FKR9, CLEC2D, SNX4, CD28,
MIGA2, VHL, SCN2A, SLC34A2, TRARG1, KCNB2, PALM2AKAP2, SPPL2B, A0A4X1V2W9, TRAT1, GNG5, VAV2, A0A5G2NLY0, S100B, LYPD6, CADM2, LOC100627167, F1STC2, KCNQ4, S100A3, GPC5, HHIP, SLC50A1, EFNB3, PLA2G3,
CDAN1, PDGFC, FARP1, PPP3CB, CCNY, FCGR1A, A0A5G2QLM1, GJE1, PPIP5K1, FLNB, NOTCH1, SLC5A5, C2CD5, CASP8, A0A287BCF7, WDR54, HTRA1, ZBTB33, RPE65, APCDD1L, DOCK4, LOC100518616, PALM, CKAP4, MIF,
SLITRK2, PLCH2, LNX2, MTFR1, RASL10B, HARBI1, DISP2, SMURF2, ABCA3, CAPNS1, PPP3CA, NKAIN3, TSPAN14, ITGA6, CD1D, ADCY10, XKR9, CDH8, SLC12A7, ABCA12, RSC1A1, GH1, STK32A, ARHGEF28, RAB39B,
A0A287B5G0, PKD2L1, ESR1, DOK2, LYN, PODXL, CUL7, BLNK

Genes annotated directly: is active in, IBA | located in, IEA (2489):
LOC110258935, PKP2, PLPPR1, A0A287BC29, RAP2C, LOC110259750, EPHB6, A0A287ABP2, LOC100523800, LOC100523049, C16orf74, AMHR2, A0A287ASD2, ATP10D, P2RY14, LOC100516178, LOC110258872, LOC100152496, A0A4X1TCW8, A0A8W4FB32, A0A8W4F8C9, ICAM3, A0A8W4FLL1, LOC100154552, A0A8W4FJH7,
KCNK13, FZD8, DDR2, HVCN1, CDHR1, LOC110258864, A0A8W4FGB4, LOC100519839, A0A287A1X9, LOC110259755, MCOLN1, LOC110258723, LOC100620388, LOC110258631, LOC110258223, LOC100524066, F1RIL0, S1PR4, SLC6A4, FCHSD2, LOC100628233, LRRC15, OTOP2, CDHR3, PLSCR3,
A0A287B605, LOC100627324, LOC100156775, LOC110258243, TRPM8, IL17RA, A0A4X1TXT8, LOC100515706, A0A8W4F9S3, ROR1, HRH3, LOC100511247, LYNX1, LOC110259080, A0A8W4FJP1, A0A5G2R1Z1, LOC110256244, LOC100525684, SSTR1, SLC26A3, LOC110259650, A0A286ZYV8, CHP2, LOC110258293, KCNH7,
A0A8W4F954, SLC4A10, A0A8W4FJS6, LOC100157512, MPZ, LOC110259716, SLC22A12, MARCKSL1, STRA6, LOC110259628, SLC2A7, LOC100156955, OPRD1, A0A287BDN8, CPNE6, A0A287ACN3, ARHGEF39, LOC100519092, LOC110259193, A0A287AJ12, LOC100517331, A0A8W4FJ29, RHEX, EHD4, LOC100522543,
TRPC1, GPR183, ARHGEF25, A0A8W4FHS5, TMPRSS11D, LOC110258059, A0A5G2QR64, C1QTNF5, OR4D5, LOC100622779, LOC110261379, JPH1, LOC100157453, OR51E1, PRSS12, F1S1Q4, AGTR2, LOC110258900, PROKR1, LOC100621954, LOC110256081, SLC28A3, LOC100516591, LOC100515945, DPP6,
SIDT2, OR10D3, TMEM204, LOC100737069, CNNM4, LOC100155559, LOC110257987, LOC100155512, F1RHT6, LOC110259743, SSTR5, GPR31, SEMA4G, TMC2, I3LC12, LOC110258581, BAIAP2L2, LOC110257179, LOC100621657, LOC110258574, LINGO1, LOC100513947, SORBS2, TMC5, ATP1A2,
PI4KA, LOC110258100, LOC100156511, F1RHQ5, EFNB2, GPR62, SLC1A6, A0A8W4FCB1, LOC100520237, GPRC5B, A0A8W4FFD4, LOC100738790, CHL1, LOC100525471, CHRNA1, A0A5G2Q6Z5, SCNN1D, LOC110259200, LOC100514515, A0A287A3G3, F1RXJ3, ATP8B1, LOC110258737, A0A287AQI7, TSPAN17,
A0A286ZTG4, SYTL2, A0A287B649, GRIK2, OR6P1, PHLDA3, LOC100513311, LRPAP1, A0A5G2QQ25, LOC100523948, A0A287BDN9, OR8S1, LOC106507330, LOC100519758, LOC106507313, PXK, RAP1A, FAM171A1, LOC100153496, CLTA, LOC110258557, LOC110259721, ATP1A3, LOC110256238, A0A287AMR7,
A0A287AUC4, CERK, IFITM5, OR5D18, LOC100512943, RAB13, LOC110259556, SLC1A5, SLC9A6, A0A287A6W1, LOC100523167, DUSP15, SLC7A8, TAMALIN, A0A287ANY8, NOX4, NLGN3, LOC110255353, UTRN, TMEM63B, GHRHR, LOC100624226, PRAM1, LOC100155397, A0A287AN64,
LOC100519244, A0A8D1EEQ4, HYCC2, A0A8D0PTM3, LOC100512706, MALL, RASGRP1, ADAP2, GLP1R, RAP1GAP2, HBEGF, PIK3C2B, ADGRG6, LOC100522977, LOC100515529, OR6Y1, LOC100738387, LOC100518829, LOC100526175, LTB4R2, LOC100523238, TMEM88, LOC110259195, SLC6A15, LOC110258623,
DAPP1, ECSCR, LRRC8A, LOC100516778, A0A5G2QIQ2, LOC100512466, GPRC5D, LOC110259117, LOC100151922, GPR119, A0A286ZTH2, PIP4P2, A0A8W4F730, LOC100620090, STOM, TTYH2, SLC6A2, GRIN3B, P2RY12, A0A5G2QC04, MAS1, OR51F2, THSD7A, ACP3, LOC100517900,
LOC100737882, SLC2A5, AFDN, SLC22A5, SPRED3, F1S7M7, TNFRSF25, PAQR8, LOC110258269, BAIAP2L1, A0A287BEC4, F1RXJ8, RTN4R, PCDHGB1, LOC100513817, A0A5G2QJT4, LOC110258552, LOC100620490, LOC100526152, LOC110259087, LOC100622893, DGKH, A0A8W4F8R4, F2RL1, LOC100620717,
LAMP1, DRD3, MAPKAP1, SLC22A16, GPR176, APBB1IP, A0A8W4FKF5, LOC110260850, A0A287BSE5, A0A287AZC3, LOC100622735, I3LDU6, VAPA, MINAR1, LOC100524192, OR1D5, LOC110256446, LOC110260842, LOC110260847, LOC100523232, KCNH3, A0A8W4FGI6, MPP3, KCNK4, IL33R,
LOC100621264, SLC6A12, A0A8W4FFR1, A0A8W4FH19, A0A8W4FF15, F1S7E9, TACSTD2, A0A8W4FM54, RAB3B, F1SQ96, EGF, LOC100154185, HOMER3, MYO6, LOC102163216, LOC100511363, LOC100516933, A0A8W4FCM9, LOC110258891, HTR1F, ZNRF3, LOC100525165, ATP6V1B2, LOC110259757, A0A5G2R3U8,
MYMX, GPR151, LOC100513710, ATP2B3, OR9G4, A0A5G2QVJ3, LDLRAD3, F1S7L5, A0A8W4F957, ILDR1, F1SA33, LOC100511804, KCNJ1, F1SA32, LOC110260844, A0A8W4FJU9, LOC100514232, KDR, A0A4X1TFD6, PLXNA4, DLL4, ADORA2A, LOC110258301, XPR1, OR10Q1,
A0A286ZJX4, A0A8W4FGV7, LOC110258181, A0A5G2Q838, A0A286ZQG1, LOC100524142, A0A286ZYL6, CYSLTR1, GRID2, ANKH, F1RIL3, LOC100153732, LOC100525476, LOC110259634, LOC110258963, A0A8W4FM26, F1SLL7, LOC100523420, LOC100518653, A0A287BFN8, F6Q8S8, CYTH4, I3LD26, F1SDB9, A0A8W4FMT8,
A0A5G2QA55, LOC110258960, PTGDR, LOC100154118, HTR6, A0A287AUD7, TMEFF1, LOC110259192, GABRG1, FRMD6, A0A8W4FPW2, I3LB98, A0A5G2QZD2, NTSR2, NOX1, LOC100525227, LOC110255904, ANKRD13B, A0A8W4FK54, LOC110259626, FGFR3, LGR4, A0A5G2QWB9, LOC110259550, A0A5G2QGW9,
A0A8W4FFJ5, LOC100153360, LOC100511490, EHD3, A0A5G2QUC5, LOC110259732, NPHS2, LOC100518356, PSCA, TRHR, ADRA1A, MYO1C, VASN, LIN7A, LYVE1, TRPV5, A0A286ZYG6, DPP10, LOC100738896, LOC100522178, LOC110259515, F1RHP0, CDC42SE1, A0A8W4F8Q8, LOC396795,
TENM4, A0A8W4FMV0, SLC9A5, JAM2, LOC110262259, RGR, A0A287AHE2, OR10T2, OR10A4, A0A8W4FMH4, A0A8W4F978, LOC110258043, A0A8W4FKU8, LOC100520168, LOC102167894, SLC13A5, LOC110258185, SUSD2, OR6M1, SEMA4B, LOC110259076, LOC110259748, LOC100516417, PREX2, LOC100152495,
A0A5G2R729, LGR6, IRS1, OPN5, ADRA2C, A0A287B713, A0A8W4FE11, A0A286ZQ30, OR13C4, LOC106507312, ATP1A4, LOC110258234, TCIRG1, A0A5G2R2G2, LOC100624174, EGFR, LOC100156335, A0A5G2QSX0, LOC100523171, LOC110258736, F1S9N1, A0A8W4FRF6, GPR150, SLC6A11, A0A287BI54,
LOC110258127, CLDN25, A0A287B1X0, LOC100525650, LOC100737106, DGKD, LOC110258401, SLC8A2, OR51C1, LOC110259191, ACE2, GALR1, SIGLEC15, F1RMQ9, A0A8W4F7U6, LOC110258632, LOC110259573, KCNJ13, LOC100620552, A0A8W4FQE1, A0A287BEG3, LOC100626564, DRP2, LOC100154757, LOC100520442,
LOC100524975, MAG, ADCY6, NTRK1, SLC6A8, PTCH2, LOC110258748, PCDHGA6, F1RJ96, CLEC1B, KIT, FER, A0A5G2RF06, GPR146, LOC110258387, A0A287AGM4, OR2T6, OR5K4, A0A8W4FGW6, TRDN, FRMD8, A0A8W4FQB9, A0A8W4FAJ0, CLDN15, LOC106505821,
PIRT, LOC106508080, P2RX5, LOC110258996, LOC100522225, CD34, SYK, TRPV3, LOC110259618, LOC100155959, A0A5G2QEC2, STX2, LOC100621756, A0A8W4FNU2, P2RY4, A0A8W4FCA4, SORBS1, FNDC4, AVPR1B, LOC100625390, OR51G1, LOC110258961, LMBR1L, OR13C3, OR4D10,
OR4D6, KCNJ15, LOC100513421, F1SP87, LOC110259754, A0A5G2QRZ0, LOC110258563, LOC102168060, A0A287A433, CALHM3, LOC100525529, RHOJ, A0A8W4FND0, LOC110259613, HJV, FAP, LOC110259584, A0A287AUP5, LOC110259694, LOC110258220, OR51T1, TMIGD3, LOC100156762, A0A5G2R9T6, LOC110260677,
GRIN2D, SKAP1, LOC110258501, LOC110260575, GRIN2A, MRAP, CHRNA2, LOC110260576, LOC100512715, EEPD1, OR4D11, CNGB3, LOC100524030, OR51I1, ADCY9, ARRDC3, A0A8W4FP57, LOC100737977, HAS1, SLC16A7, LOC100520481, IL10RA, STX1A, LRIG2, I3L8A5,
GABRA5, LOC100157159, A0A8W4FGL9, LOC100518850, CLDN10, LOC110260679, LOC110256969, SLC22A3, TRPM2, MIP, LOC100523839, LOC100155678, LOC110259070, HTR1A, LOC110258724, OR5B21, A0A8W4FJU3, A0A8W4FHR2, LOC100738522, LOC100739498, OR2D2, A0A8W4F7Y5, OR2B6, A0A5G2RIH3, PCDH1,
A0A5G2QDL6, LOC100524576, LOC100523426, LOC100516720, SLC14A2, LOC110258777, LOC100520313, A0A5G2QWZ0, PTGIR, TLN2, A0A8W4FAY5, TRPC7, LOC100517451, SEMA4A, CD37, LOC110258932, KIAA0319, A0A5G2QG53, LOC110258555, TENM1, LOC100522242, LOC110259717, LOC110258112, LOC100517754, LOC100154323,
A0A287B143, ARRDC2, LOC110259020, LOC100518380, CRHR1, LRRC8B, LOC110259627, LOC110259050, ICAM5, LOC100512210, LOC110259175, F1RMK1, NOX3, LOC100516575, A0A5G2R008, LOC100153719, ROS1, XKR4, A0A8W4FIP5, GPBAR1, LOC110258929, LOC110259077, BAIAP3, TMC8, LOC100515647,
LOC100626191, LOC106504186, SPTBN1, LOC110258918, LOC100512761, A0A8W4FB77, NFASC, GPR37L1, NEURL1, STXBP5, LOC100521356, LOC100156304, LOC110259600, EPHB2, TAAR2, LOC100512207, TBC1D24, DMTN, LOC106507486, A0A8W4FR54, LOC110258759, A0A8W4FCS3, LOC100154782, LOC110255196, RALB,
EHD2, P2RX3, LOC100521430, NRCAM, NKAIN2, GPR55, LYPD3, A0A5G2QW81, LOC100523289, LOC100155311, LOC100158163, LOC110258959, VCAM1, OR51A7, KEL, GLP2R, A0A8W4FPG6, LOC110259446, LOC110259596, IRS2, A0A287BEU0, P2RX4, OR51V1, A0A5G2QJM8, LRIG1,
ABCC11, TTC7A, LOC100516817, A0A8W4FCC5, LOC110259268, LRRC19, SLC24A3, LRIG3, KCNK17, OR2C1, LOC100524864, LOC110258743, RNF34, PAQR7, FGFR1, LOC110260678, LOC100623839, LOC100523946, F1RLX1, LOC100525239, OR5C1, CLTRN, A0A287A7K6, A0A8D0PS95, LOC100156974,
LOC110258869, LOC100513718, A0A8W4FN61, OR9Q1, LOC100157384, CLDN9, LOC100625375, A0A287A0L4, ELAPOR1, ADCY3, LOC102159834, LOC100515430, LOC100621857, RHOH, LOC110258866, LOC110258434, F1RV02, GPR12, A0A8W4FM41, A0A8W4FPP1, LOC110255299, SMO, CNNM3, RAPGEF6, LOC100518077,
A0A287BR92, A0A8W4FA40, NMUR2, OR56B1, F1RUS4, A0A5G2QLA5, MCOLN3, FAT4, LOC110260846, LOC100627665, LOC100521068, ADD1, PLCD4, LOC110258297, ABCC2, LOC100517880, CD6, PIK3C2A, CD320, STIM2, LOC100523228, F1S7B5, TMPRSS11A, OTOP1, LOC100521802,
NPY5R, LOC110258750, PLPP3, KIRREL3, GABRQ, LOC100525618, LOC110259714, TMEM131L, IFNAR2, LOC100513517, EPS15L1, HCAR2, LOC100154537, PLLP, A0A287BLL3, PTCHD1, A0A5G2RA86, LOC100157439, ANK1, LOC100737983, A0A287BGE2, A0A4X1WB87, A0A287ASE5, ATP8B2, A0A5G2QVR4,
SNX9, A0A8W4FKD4, TSPAN4, PKP3, A0A287B3R1, TMPRSS7, OR14K1, TMPRSS11E, OR6J1, LOC100523913, LOC100517394, LOC100516783, LOC100738097, CORIN, IL1R1, SLC22A13, A0A5G2R4Y4, GPC3, TSPAN12, PRRG4, SLC41A3, MC3R, BIN2, STXBP5L, LOC110258128,
A0A287ANZ0, LOC110259026, LOC100525859, SLC5A2, A0A287BA53, SLC16A11, CNTN5, LOC100522664, ABCC10, LOC110258894, LOC110255239, LOC110259623, LOC110259553, A0A8W4FM50, A0A8W4FPH2, LOC110258976, LOC106509256, SKAP2, SLC10A1, DLL3, KCNK1, LOC110256289, LOC100514973, SLC16A13, SLC10A4,
PHEX, LOC100737179, F1SAC9, A0A5G2QUY4, LOC110258057, LOC110258451, LOC100154900, SYTL3, KCNK16, LOC110258934, LOC100623804, CLCN1, EFNA4, SEMA7A, LOC100523534, CALHM5, LOC110258115, OR8B12, A0A287AGP7, LOC100155553, DLL1, LOC100626063, OPN1SW, A0A8W4FBT9, SLC26A5,
LOC110257997, DSCAM, LOC110258424, PLXND1, F1S9M3, OR10A7, FLT4, KCNJ16, AOC2, LOC100156904, A0A8W4F8W3, A0A8W4FPG3, NALCN, TTYH1, EPHA8, A0A287B1H3, OR8D1, TRABD2B, A0A287ASN7, TRPM4, HCK, LOC110258255, A0A8W4FBL7, MFSD2A, LOC100514318,
MFSD2B, LOC110256444, A0A287AXI3, CNR1, LOC100517216, LOC100156225, LOC100512766, ADGRE5, CPNE1, GNRHR2, VAMP8, EPHA1, P2RX7, SUSD3, OR10P1, CNTN4, LOC100513333, TIRAP, PTAFR, MST1R, LOC110258402, LOC100520398, F1RMS1, A0A8W4FB94, NRN1L,
GPR61, LOC110258235, SLC19A2, SEMA4D, A0A5G2QHJ2, LOC110256445, LOC102165457, PLSCR1, ADIPOR1, LOC110258217, CSF1R, ANXA13, TACR2, CCKAR, LOC110258232, TREM2, AQP11, LOC110259472, LOC100152710, LOC100522603, SLC22A2, A0A8W4F8B5, ANO4, LOC100154723, A0A287BKH3,
TLN1, DIRAS1, LOC110258939, LOC106505477, LOC100622750, SLC24A4, LOC100513800, LOC110255251, NPHS1, LOC102157846, TMEM170B, A0A8W4F6S5, ALCAM, EFNA3, A0A287BIT0, PCDH17, F1RHN9, RHAG, TRPC3, LOC110259072, GPR149, LOC100516070, CLCN2, LOC100626271, LOC100153340,
A0A8W4FGP1, LOC100157239, LOC102166430, SLC38A1, LOC100622639, A0A287A0Y9, IRS4, AQP12, LOC110255200, LOC110259095, LOC110259068, APLNR, SLC22A15, LOC100511620, CHRM1, SYTL1, FYB1, SLC4A7, EPHB1, LOC110258241, A0A287BNC3, A0A287AH48, PALS2, CNST, LOC100738814
